Gene set: PMC3049838__F3
Species: Homo sapiens
Database: Harmonizome dataset PFOCR Pathway Figure Associations 2023
Description: Wnt signaling pathway activation in R1A deficient tumor cells (Pathway Figure Optical Character Recognition, )
Study: PMC3049838
Link: https://pfocr.wikipathways.org/figures/PMC3049838__F3.html
Set type: pathway

Genes (7):
CCN5, GSK3B, LRP5, APC, CTNNB1, WNT3A, WNT3
